GO term: regulation of vascular permeability involved in acute inflammatory response
Species: Macaca mulatta
Database: Gene Ontology annotations
Description: Any process that modulates the extent to which blood vessels can be pervaded by fluid contributing to an acute inflammatory response.
Identifier: GO:0002528
Parent terms: is a regulation of vascular permeability; part of acute inflammatory response
Aspect: biological process
Evidence codes: IBA biological aspect of ancestor; IEA electronic annotation

Genes annotated directly (2):
- C2CD4A (C2 calcium dependent domain containing 4A): involved in, IBA; IEA
- C2CD4B (C2 calcium dependent domain containing 4B): involved in, IBA; IEA
